rRNA (cytosine-C5-)-methyltransferase activity
Arabidopsis thaliana, Gene Ontology annotations

Catalysis of the transfer of a methyl group from S-adenosyl-L-methionine to cytosine to form 5-methylcytosine in small subunit ribosomal RNA.

Identifier: GO:0009383
Parent terms: is a C-methyltransferase activity; is a rRNA (cytosine) methyltransferase activity
Aspect: molecular function
Evidence codes: IBA biological aspect of ancestor; IMP mutant phenotype

Genes annotated directly (1):
- AT2G22400 (S-adenosyl-L-methionine-dependent methyltransferases superfamily protein): enables, IMP PMID:37334828

Genes annotated directly: enables, IBA (7):
AT1G06560 AT1G54310 AT4G26600 AT4G40000 AT5G26180 AT5G66180 OLI2
